Organism: Homo sapiens
Source: Enrichr library HuBMAP ASCTplusB augmented 2022
Set type: marker genes of a cell type
Resource: https://hubmapconsortium.github.io/ccf-asct-reporter/

Genes (102):
ACKR1, ACSM2B, ACY3, ADGRG5, ADH1B, AGXT2, ANGPTL2, APOC4-APOC2, ASGR2, AZGP1, BHMT, C16orf89, C1QA, C1QB, C1QC, C7, CCL11, CCL13, CCL14, CCL15-CCL14, CCL19, CCL21, CETP, CLEC14A, CMKLR1,
COL1A1, COX4I2, CRHBP, CYP4A11, DEFB1, DNASE1L3, ECRG4, EFEMP2, ERICH4, F11, F13A1, FABP1, FAM151A, FCAMR, FHL5, FOLR2, FXYD4, GBA3, GIMAP7, GLOD5, GSN, GSTA2, HEPACAM2, HMGCS2, IGFBP4,
IGHA1, IGHG2, IGHG3, IGKC, IGKV4-1, IGLC2, IGLC3, IGLL5, JCHAIN, KNG1, LGALS2, LY86, LYVE1, MGP, MS4A4A, MYL9, NAT8, PARVA, PDGFRB, PEAR1, PIGR, PLG, RAMP3, RBP5, REN,
RERGL, RNASE1, RNASE6, RNF186, SELP, SERPINA4, SERPINA5, SLC13A1, SLC13A2, SLC22A11, SLC22A12, SLC22A6, SLC22A8, SLC28A1, SLC47A2, SLC6A19, SPARC, SPARCL1, TAGLN, TM4SF5, TMEM174, TMEM176B, TNS2, TNS3, TPM2,
VSIG4, XPNPEP2

Gene list: Kidney Interstitial myofibroblast - Kidney
